positive regulation of base-excision repair
Homo sapiens, Gene Ontology annotations

Any process that activates or increases the frequency, rate or extent of base-excision repair.

Identifier: GO:1905053
Synonyms: positive regulation of BER; up regulation of base-excision repair; up regulation of BER; up-regulation of base-excision repair; up-regulation of BER; upregulation of base-excision repair
Parent terms: is a positive regulation of DNA repair; is a regulation of base-excision repair
Regulates: positively regulates base-excision repair
Aspect: biological process
Evidence codes: IBA biological aspect of ancestor; IDA direct assay

Genes annotated directly (2):
- RPS3 (ribosomal protein S3): involved in, IDA (has input UNG) PMID:18973764
- FAM168A (family with sequence similarity 168 member A): involved in, IDA PMID:25260657; IBA
